# Methylmalonic acidemia with homocystinuria, type cblJ

Organism: Homo sapiens
Source: Orphanet rare diseases and associated genes

Associated genes (1):
- ABCD4 (ATP binding cassette subfamily D member 4): disease-causing germline mutation(s) (loss of function), PMID:22922874

Identifier: ORPHA:369955
Parent terms: is a Methylmalonic acidemia with homocystinuria
